# Myeloid cells, Multiple tissues

Organism: Homo sapiens
Source: singleCellBase
Tissue: Multiple tissues

Markers, PMID 32351704 (10):
CAVIN2 GNG11 ITGA2B MYL9 NRGN PF4 PIG6B PPBP SPARC TUBB1

Markers, PMID 32903321 (1):
- S100A8 (S100 calcium binding protein A8)

Markers, PMID 32903321 (1):
HLA-DQB1

Subtypes: Megakaryocyte
Papers: Single-cell RNA sequencing reveals the heterogeneity of liver-resident immune cells in Human | Localization of Cell Receptor-Related Genes of SARS-CoV-2 in the Kidney through Single-Cell Transcriptome Analysis
